Organism: Mus musculus
Source: miEAA, miRPathDB GO Biological process mature

microRNAs (5):
- mmu-miR-3073a-3p
- mmu-miR-3074-1-3p
- mmu-miR-466b-5p
- mmu-miR-466c-5p
- mmu-miR-466o-5p

microRNA set: positive regulation of cytosolic calcium ion concentration
